negative regulation of nuclear-transcribed mRNA catabolic process, nonsense-mediated decay
Danio rerio, Gene Ontology annotations

Any process that stops, prevents or reduces the frequency, rate or extent of nuclear-transcribed mRNA catabolic process, nonsense-mediated decay.

Identifier: GO:2000623
Synonyms: negative regulation of mRNA breakdown, nonsense-mediated decay; negative regulation of mRNA catabolic process, nonsense-mediated; negative regulation of mRNA catabolism, nonsense-mediated; negative regulation of mRNA degradation, nonsense-mediated decay; negative regulation of nonsense-mediated mRNA decay; negative regulation of nuclear mRNA catabolic process, nonsense-mediated decay
Parent terms: is a negative regulation of mRNA catabolic process; is a regulation of nuclear-transcribed mRNA catabolic process, nonsense-mediated decay
Regulates: negatively regulates nuclear-transcribed mRNA catabolic process, nonsense-mediated decay
Aspect: biological process
Evidence codes: IMP mutant phenotype

Genes annotated directly (2):
- dhx34 (DExH-box helicase 34): involved in, IMP PMID:23828042
- nbas (NBAS subunit of NRZ tethering complex): involved in, IMP PMID:23828042
